Disease: hereditary hypophosphatemic rickets with hypercalciuria
Species: Mus musculus
Database: Alliance of Genome Resources disease annotations
Description: A rickets that has material basis in increased serum 1,25-dihydroxyvitamin D levels and increased intestinal calcium absorption and is characterized by the presence of hypophosphatemia secondary to renal phosphate wasting, radiographic and/or histologic evidence of rickets, limb deformities, muscle weakness, and bone pain.
Identifier: DOID:0050947
Synonyms: AUTOSOMAL RECESSIVE HYPOPHOSPHATEMIC BONE DISEASE; HHRH; hypercalciuric rickets; hypophosphatemic rickets with hypercalciuria; SLC34A3-RELATED CONDITION; SLC34A3-RELATED DISORDERS
Parent terms: is a digenic disease; is a Hypercalciuria; is a Familial Hypophosphatemic Rickets
Evidence codes: IEA electronic annotation; TAS traceable author statement

Associated genes (2):
- Slc34a3 (solute carrier family 34 (sodium phosphate), member 3): implicated via orthology, IEA based on SLC34A3 (Hsa)
- Slc34a1 (solute carrier family 34 (sodium phosphate), member 1): implicated, TAS (Slc34a1<tm1Hten>) PMID:9560283 | implicated via orthology, IEA based on SLC34A1 (Hsa)
